# positive regulation of ERBB3 signaling pathway

Organism: Mus musculus
Source: Gene Ontology annotations
Aspect: biological process
Evidence codes: IEA electronic annotation; ISO sequence orthology

Any process that activates or increases the frequency, rate or extent of ERBB3 signaling pathway.

Genes annotated directly (1):
- Rtn4 (reticulon 4): involved in, IEA; ISO

Identifier: GO:1905580
Synonyms: positive regulation of ERBB3 signalling pathway; positive regulation of HER3 signaling pathway; positive regulation of receptor tyrosine-protein kinase erbB-3 signaling pathway; up regulation of ERBB3 signaling pathway; up regulation of ERBB3 signalling pathway; up regulation of HER3 signaling pathway
Parent terms: is a positive regulation of ERBB signaling pathway; is a regulation of ERBB3 signaling pathway
Regulates: positively regulates ERBB3 signaling pathway
